ZBTB12 (zinc finger and BTB domain containing 12)
Homo sapiens, ChEA3 tissue library, fibroblast

Content: genes co-expressed with the factor in samples of this tissue

Co-expressed genes (300):
PBX2 MTA1 PRRC2A SPINDOC LLGL1 PTBP1 TCF3 FBXL19 CARM1 HIRA NACC1 GANAB SMARCD1 U2AF2 PRR12 ATXN2L KHSRP SCRIB ILF3 SYMPK TRIM28 BAG6 ERBB2 CCAR2 DCAF15
LPCAT1 PRKCSH PLCG1 SF3A2 CAD RAVER1 ACIN1 TAF15 PELP1 CHERP SF1 PTPRF HNRNPL SREBF2 VARS1 HNRNPA0 NELFB TRAF7 NEURL4 ATXN7L3 INTS1 GTF2H4 DGKZ STRN4 APH1A
EEF2 SYNGAP1 KMT2B SNRNP200 TMEM94 GRK2 SENP3 GLYR1 TELO2 SRRT CPSF7 VARS2 CPSF1 DAG1 KHDRBS1 NHSL3 SCAF1 HNRNPUL1 PLCB3 WDR6 SCAP SNRNP70 RABL6 UBTF TTLL12
PSMD3 UPF1 SRRM2 ERF BAHD1 SSRP1 MED25 RNF44 BTBD2 SMO POLD1 EPHB4 PTPA CNOT3 HNRNPM DGCR2 CASKIN2 RAC3 HDGF MOGS CAPN15 AXIN1 NLGN2 PEX5 MDC1
SF3A1 PRPF19 CHTF8 DHX37 HCFC1 CLSTN1 PES1 ANP32A GCN1 CSNK1G2 DDX39B RECQL4 SMG5 ANAPC2 CNNM3 USP5 MAZ UNC119B NBEAL2 ATP1A1 CBX2 ZNF512B MTA2 MID1IP1 AARS1
REXO1 DBN1 RCC2 ZC3H7B PPP6R1 GSK3A TAF1C NDOR1 HNRNPUL2-BSCL2 TRRAP CELSR3 USF2 VAV2 INO80E MED24 ZMYM3 NECTIN2 SAFB MAML1 ATN1 CLUH COPG2 FLNA PATZ1 OBSL1
XAB2 EIF4G1 UBA1 SLC45A3 DLST PALM3 RBM38 SLC29A1 CTB-50L17.10 ITM2C RHOT2 EDC4 TAB1 RCOR2 SEMA4C HNRNPA3 INPPL1 FBRSL1 DHCR24 ZNF687 CTC-281F24.5 ZMIZ2 GRIK5 CEP131 QSOX2
TENT5B RANGAP1 CMTR1 ARAP3 MINK1 TTYH3 KLF16 EHMT2 TEAD2 CDH24 FUS SNRPA MGRN1 B4GALNT4 CIC ARHGAP45 ERCC2 FSCN1 ARHGAP39 NOTCH1 CASC3 LONP1 COL26A1 MARK2 FGFR1
LSM14B DLG4 NPM3 SLC39A1 REPIN1 MPP2 VANGL2 PNPLA6 AGRN GGA3 USP19 MEGF8 TMEFF1 PACSIN2 LRFN4 PTMS ZNF787 SND1 CLASRP ZIC2 APP ZNF865 LARGE2 FOXO4 AKAP1
TKT PRPF8 MLEC ACTN4 PCBP2 SART1 HYOU1 GPR27 CHTF18 TMEM259 CROCC MLLT1 DDX11 TEX14BP SMARCA4 GRAMD1A ZDHHC8 PCNX3 GIGYF1 PHRF1 PHF13 ZNF48 RPS6KA1 LEMD2 FLII
SPTBN2 PRMT1 MYBBP1A ZNF205 POLRMT GPC4 XPO7 PHGDH HNRNPA1 PRR36 FASN CHD4 DDR1 SRCAP PARP1 CEP170B SLC2A4RG CBX1 PYGO2 CLDN6 EXTL3 ANO8 UBALD1 NUMA1 PLXNB1
NFE2L1 ARHGAP33 CCHCR1 LMNB1 CABIN1 AHCY TMEM278 ATP11A BCL9 ZNF598 LSR CNOT12 SLC7A5 SELENON NECTIN1 KDM4A SLC25A29 LMNB2 GNB2 BCAR1 HTT MEN1 HNRNPAB CTXN1 SH3GLB2
